# Rabies

Organism: Homo sapiens
Source: Enrichr library Jensen DISEASES
Set type: genes associated with a disease
Resource: http://diseases.jensenlab.org/

Genes (18):
- MEG8 (maternally expressed 8, small nucleolar RNA host gene)
- ZNF239 (zinc finger protein 239)
- HAPLN2 (hyaluronan and proteoglycan link protein 2)
- ERVW-1 (endogenous retrovirus group W member 1, envelope)
- BCAS3 (BCAS3 microtubule associated cell migration factor)
- CARMIL2 (capping protein regulator and myosin 1 linker 2)
- EGFLAM (EGF like, fibronectin type III and laminin G domains)
- ABT1 (activator of basal transcription 1)
- CAV2 (caveolin 2)
- C21orf91 (chromosome 21 open reading frame 91)
- MBP (myelin basic protein)
- CEP70 (centrosomal protein 70)
- MNT (MAX network transcriptional repressor)
- KPNA4 (karyopherin subunit alpha 4)
- BRSK1 (BR serine/threonine kinase 1)
- LEP (leptin)
- CD4 (CD4 molecule)
- LAP3 (leucine aminopeptidase 3)
